anterior neural keel
Danio rerio, FishEnrichr library Anatomy GeneRIF

Set type: genes linked to the term through PubMed papers that mention both

Genes (23):
ccnd1 cdh7a cdon fgf1a fgf24 fgf3 gdf6a gli2b hdac1 hdac3 hoxb1b ildr1b meis1b mych nectin1a nectin1b notch1a pcdh19 per2 ptena ptenb shha stmn4
